Organism: Homo sapiens
Source: Harmonizome dataset HMDB Metabolites of Enzymes
Set type: metabolite
Association: protein-metabolite associations by manual literature curation
Measurement: association by literature curation

Genes (34):
CD36, MGLL, LPL, CETP, APOB, LIPA, CPT1B, P4HB, MTTP, PLB1, MOGAT2, PNLIPRP2, CPT1A, PNPLA3, PNPLA4, CEL, DGAT1, LIPE, APOA4, LIPG, APOE, DGAT2, CES1, PNLIP, MOGAT1,
MOGAT3, CPT2, SLC27A1, PNLIPRP1, APOC3, APOA1, LIPF, LIPC, APOA5

Gene set: TG(20:3(5Z,8Z,11Z)/18:1(11Z)/20:2n6)
Link: http://www.hmdb.ca/metabolites/HMDB51036
